Gene list: Galactose mutarotase deficiency ORPHA:570422
Species: Homo sapiens
Database: Enrichr library Orphanet Augmented 2021
Set type: genes associated with a disease
Resource: http://www.orphadata.org/

Genes (101):
ABCC6, ACSL5, AGMAT, APOBEC3C, APOBEC3D, APOBEC3G, APOL1, B2M, BIN2, BTN3A2, C2, CASP10, CASS4, CCDC69, CCL4, CCL5, CCR5, CCRL2, CD2, CD200R1, CD28, CD300A, CD3D, CD3E, CD4,
CD48, CD52, CISH, CTSS, CYBA, CYTIP, DOK2, DPEP2, EPSTI1, FBP1, FCER1G, FCGRT, FTL, GALM, GK, GLRX, GMFG, GSTK1, GZMA, GZMK, HCST, HMGCL, HSD17B11, IFI30, IFI35,
IGFLR1, IL10RB, IL2RG, IL32, IQGAP2, IRF1, ITGAL, JAML, KCNE3, LYZ, MYL12A, MYO1F, NECAP2, NINJ2, NKG7, NMI, P2RX4, PECR, PLIN2, PRF1, PRR13, PSMB10, PSMB9, PSME1, RAB27A,
RIPK3, S100A4, SERPINB1, SIT1, SKAP1, SLAMF1, SLC25A20, SLC66A3, SLC7A7, SNAP23, SNX20, SUSD3, TLDC2, TMEM140, TMEM150B, TNFAIP8, TNFRSF1B, TNFSF14, TRBC1, TRIM21, TRPV2, TTC38, UCP2, VAV1, VRK3,
XPNPEP2
